Organism: Homo sapiens
Source: Harmonizome dataset CCLE Cell Line Gene Mutation Profiles
Set type: cell line
Association: gene-cell line associations by mutation of gene in cell line
Measurement: gene mutation by hybrid capture sequencing

Genes (71):
PAX3, FN1, MMP9, ITGA10, GUCY2C, ADAM28, MAPKAPK3, PDGFRA, AXL, HUNK, PIK3CA, GRIA3, MYLK, RUNX1T1, RGL3, ETV1, HIF1A, STK31, GUCY2F, NPM1, AAK1, ALPK2, CLTCL1, VEGFC, PDE4DIP,
CTBP2, TSHR, ARID1A, CHD1, PCDH15, EPHB1, HNF1A, RPS6KA5, MAML3, DSTYK, EXT1, CDK11B, MLLT3, PIK3C2G, EPHA6, NCAM1, MAP3K14, AKAP12, FLT4, PTK2, TTN, HAPLN1, BCR, ALPK1, FLI1,
STK25, NR1H2, NEK3, NFATC1, WHR1, CNTN6, URB2, MAST2, CACNB2, RBL1, ADAM17, TEC, MAP3K1, KLK7, CEP43, DDR2, CREB3L2, PRKCA, CIT, ITPR2, ILK

Set: OAW42
disease: cystoadenocarcinoma (Cell Line Ontology, CLO_0008229)
